Gene set: constipated WBPhenotype:0000651
Species: Caenorhabditis elegans
Database: WormEnrichr library Phenotypes WormBase 2018
Set type: genes associated with a phenotype

Genes (44):
eps-8, gtl-2, tni-3, ten-1, let-253, mab-9, mau-8, unc-27, itr-1, abtm-1, fbxa-130, inx-16, mek-2, end-1, hlh-8, exp-3, aex-6, din-1, pbo-1, lin-25, pbo-4, exp-2, flr-1, egl-38, tni-1,
aex-1, aex-2, egl-8, lin-45, cul-5, lat-1, ksr-1, dsc-1, sur-2, sec-23, exp-1, peb-1, droe-4, flr-4, aex-3, mpk-1, aex-5, aex-4, ric-7
